Faecalibacterium duncaniae: curated Gene Ontology annotations
Source: UniProt-GOA
Evidence codes: EXP inferred from experiment

extracellular region (cellular component, GO:0005576)
- FAEPRAA2165_01342 (Microbial anti-inflammatory molecule): located in, EXP PMID:26045134
